# Rifaximin

Organism: Homo sapiens
Source: DSigDB
Evidence: PubChem bioassay activity

Targets (1):
- TDP1 (tyrosyl-DNA phosphodiesterase 1): Potency 13.3359 uM
